Transcription factor: Cebpe (CCAAT/enhancer binding protein epsilon)
Species: Mus musculus
Database: TFLink, small-scale evidence

Targets (5):
- Myc (Myc proto-oncogene, bHLH transcription factor): inferred by curator [TRED]; PMID 17202159
- Spi1 (Spi-1 proto-oncogene): chromatin immunoprecipitation assay, inferred by curator [GTRD, TRED]; PMID 27924024, 17202159
- Mxd1 (MAX dimerization protein 1): inferred by curator [TRRUST]; PMID 14576045, 29087512
- Gata1 (GATA binding protein 1): inferred by curator [TRED]; PMID 17202159
- Nol3 (nucleolar protein 3 (apoptosis repressor with CARD domain)): inferred by curator [TRED]; PMID 17202159
